SIRT6 (Homo sapiens): relations recorded in MSigDB transcription factor motif sets

SIRT6 has its expression controlled by ELK1; MAZ; NRF1; PBX1; SOX9; SP1.